Compound: SB-601436
Species: Homo sapiens
Database: Probes & Drugs

Targets (9):
- PYGL (glycogen phosphorylase L): inhibitor; biochemical pActivity 5.66
- PRKCI (protein kinase C iota): inhibitor; biochemical pActivity 5.68
- RPS6KA3 (ribosomal protein S6 kinase A3): inhibitor; biochemical pActivity 5.72
- PIK3C2A (phosphatidylinositol-4-phosphate 3-kinase catalytic subunit type 2 alpha): inhibitor; biochemical pActivity 5.61
- GRK2 (G protein-coupled receptor kinase 2): inhibitor; biochemical pActivity 5.67
- STK16 (serine/threonine kinase 16): inhibitor; biochemical pActivity 5.83
- GSK3A (glycogen synthase kinase 3 alpha): biochemical pActivity 5.63
- MAPK14 (mitogen-activated protein kinase 14): inhibitor; biochemical pActivity 5.88
- GSK3B (glycogen synthase kinase 3 beta): biochemical pActivity 5.63
